Organism: Homo sapiens
Source: Rat Genome Database disease ontology annotations
Evidence codes: IAGP association of genotype and phenotype

Genes annotated directly (1):
- MAP3K7 (mitogen-activated protein kinase kinase kinase 7): IAGP from ClinVar; IAGP from OMIM; IAGP from ClinVar PMID:25741868

Disease: frontometaphyseal dysplasia 2
A frontometaphyseal dysplasia characterized by generalized skeletal dysplasia, deafness, urogenital defects and an increased tendency to form keloid scars that has material basis in heterozygous mutation in MAP3K7 on chromosome 6q15.
Identifier: DOID:0111787
Synonyms: FMD2
Parent terms: is a autosomal dominant disease; is a frontometaphyseal dysplasia
